Phenotype: Ventriculomegaly
Organism: Homo sapiens
Source: Human Phenotype Ontology gene annotations (part 1 of 2)
An increase in size of the ventricular system of the brain.
Identifier: HP:0002119
Synonyms: Cerebral ventricular dilatation; Dilated cerebral ventricle; Dilated cerebral ventricles; Dilated ventricles; Enlarged cerebral ventricles; Enlarged ventricles
Parent terms: is a Abnormal cerebral ventricle morphology
Child terms with annotated genes: Dilated fourth ventricle (174); Lateral ventricle dilatation (106); Dilated third ventricle (17); Progressive ventriculomegaly (1); Mild fetal ventriculomegaly (8); Enlarged fossa interpeduncularis (4); Enlarged sylvian cistern (5)

Genes with this phenotype in their diseases (658):
- AARS1: Trichothiodystrophy (ORPHA:33364, occasional)
- ABCD1: CADDS (ORPHA:369942, occasional)
- ACBD6: neurodevelopmental disorder with progressive movement abnormalities (OMIM:620785, 3/45)
- ACD: Hoyeraal-Hreidarsson syndrome (ORPHA:3322, frequent)
- ACP5: Spondyloenchondrodysplasia (ORPHA:1855, occasional)
- ACTA2: Moyamoya disease (ORPHA:2573, frequent)
- ACTB: Baraitser-Winter syndrome 1 (OMIM:243310, occasional)
- ACTG1: Baraitser-winter syndrome 2 (OMIM:614583, occasional)
- ADAR (adenosine deaminase RNA specific): Aicardi-Goutières syndrome (ORPHA:51, frequent)
- ADAT3: intellectual disability-strabismus syndrome (OMIM:615286, 2/15)
- ADGRG1: bilateral frontoparietal polymicrogyria (OMIM:606854, 2/2); Bilateral frontoparietal polymicrogyria (ORPHA:101070, very frequent)
- ADNP: Helsmoortel-Van der Aa syndrome (ORPHA:404448, occasional); ADNP-related multiple congenital anomalies - intellectual disability - autism spectrum disorder (OMIM:615873, 1/10)
- AFF3: KINSSHIP syndrome (OMIM:619297, 13/15)
- AHCY: S-adenosylhomocysteine hydrolase deficiency (ORPHA:88618, occasional)
- AHDC1: AHDC1-related intellectual disability - obstructive sleep apnea - mild dysmorphism syndrome (OMIM:615829, 1/2)
- AKT3: Hemimegalencephaly (ORPHA:99802, frequent); megalencephaly-polymicrogyria-polydactyly-hydrocephalus syndrome 2 (OMIM:615937)
- ALDH7A1: Pyridoxine-dependent-developmental and epileptic encephalopathy (ORPHA:3006, occasional)
- ALG12: ALG12-CDG (ORPHA:79324, occasional)
- ALG2: congenital disorder of glycosylation, type Ii (OMIM:607906, 1/3)
- ALG8: ALG8-CDG (ORPHA:79325, occasional)
- AMPD2: pontocerebellar hypoplasia type 9 (OMIM:615809, 6/8)
- ANKLE2: Autosomal recessive primary microcephaly (ORPHA:2512, frequent)
- ANKRD11: 16q24.3 microdeletion syndrome (ORPHA:261250, frequent)
- ANO1: Moyamoya disease (ORPHA:2573, frequent)
- ANTXR1: GAPO syndrome (OMIM:230740, very rare)
- AP1S2: syndromic X-linked intellectual disability 5 (OMIM:304340, 1/5); X-linked intellectual disability-Dandy-Walker malformation-basal ganglia disease-seizures syndrome (ORPHA:1568, very frequent)
- AP4B1: hereditary spastic paraplegia 47 (OMIM:614066)
- AP4E1: hereditary spastic paraplegia 51 (OMIM:613744, 2/2)
- AP4M1: hereditary spastic paraplegia 50 (OMIM:612936, 3/4)
- APC2: cortical dysplasia, complex, with other brain malformations 10 (OMIM:618677, 12/12); Sotos syndrome (ORPHA:821, occasional)
- ARHGAP31: Adams-Oliver syndrome 1 (OMIM:100300)
- ARID1B: 6q25.2q25.3 microdeletion syndrome (ORPHA:251056, occasional)
- ARMC9: Joubert syndrome 30 (OMIM:617622, 3/11)
- ARX: developmental and epileptic encephalopathy, 1 (OMIM:308350); X-linked lissencephaly with abnormal genitalia (ORPHA:452, frequent); X-linked lissencephaly with abnormal genitalia (OMIM:300215)
- ASNS: congenital microcephaly - severe encephalopathy - progressive cerebral atrophy syndrome (OMIM:615574, 2/2)
- ASPM: microcephaly 5, primary, autosomal recessive (OMIM:608716); Autosomal recessive primary microcephaly (ORPHA:2512, frequent)
- ASXL1: Bohring-Opitz syndrome (ORPHA:97297, occasional)
- ASXL2: Shashi-Pena syndrome (OMIM:617190, 1/6)
- ATP11A: leukodystrophy, hypomyelinating, 24 (OMIM:619851, 1/1)
- ATP1A1: hypomagnesemia, seizures, and impaired intellectual development 2 (OMIM:618314, 1/3)
- ATP1A3: developmental and epileptic encephalopathy 99 (OMIM:619606, 1/16)
- ATP6V1A: autosomal recessive cutis laxa type 2D (OMIM:617403, 1/1)
- B3GALNT2 (beta-1,3-N-acetylgalactosaminyltransferase 2): Walker-Warburg syndrome (ORPHA:899, very frequent)
- B3GLCT (beta 3-glucosyltransferase): Peters plus syndrome (OMIM:261540); Peters plus syndrome (ORPHA:709, occasional)
- B4GAT1 (beta-1,4-glucuronyltransferase 1): muscular dystrophy-dystroglycanopathy (congenital with brain and eye anomalies), type A13 (OMIM:615287, 4/4); Walker-Warburg syndrome (ORPHA:899, very frequent)
- BAIAP2: developmental and epileptic encephalopathy 120 (OMIM:621468, 1/1)
- BCAP31: CADDS (ORPHA:369942, occasional)
- BCL11A: 2p15p16.1 microdeletion syndrome (ORPHA:261349, occasional)
- BGN: Meester-Loeys syndrome (OMIM:300989, 3/3)
- BICD2: spinal muscular atrophy, lower extremity-predominant, 2b, prenatal onset, autosomal dominant (OMIM:618291)
- BLTP1: Alkuraya-Kucinskas syndrome (OMIM:617822)
- BMP2: 20p12.3 microdeletion syndrome (ORPHA:261295, occasional)
- BMP4: microphthalmia with brain and digit anomalies (OMIM:607932)
- BORCS5: Infantile osteopetrosis with neuroaxonal dysplasia (ORPHA:85179, frequent)
- BRCA1: Fanconi anemia (ORPHA:84, occasional)
- BRCA2: Fanconi anemia (ORPHA:84, occasional)
- BRD4: Cornelia de Lange syndrome (ORPHA:199, occasional)
- BRF1: cerebellar-facial-dental syndrome (OMIM:616202, 4/6); Cerebellar-facial-dental syndrome (ORPHA:444072, frequent)
- BRIP1: Fanconi anemia (ORPHA:84, occasional)
- BRPF1: Distal deletion 3p syndrome (ORPHA:1620, occasional)
- BRWD1: Primary ciliary dyskinesia (ORPHA:244, very rare)
- BUB1: Mosaic variegated aneuploidy syndrome (ORPHA:1052, very frequent); microcephaly 30, primary, autosomal recessive (OMIM:620183, 1/1)
- BUB1B: Mosaic variegated aneuploidy syndrome (ORPHA:1052, very frequent); mosaic variegated aneuploidy syndrome 1 (OMIM:257300)
- BUB3: Mosaic variegated aneuploidy syndrome (ORPHA:1052, very frequent)
- C12orf57: temtamy syndrome (OMIM:218340)
- CARS1: Trichothiodystrophy (ORPHA:33364, occasional)
- CASZ1: 1p36 deletion syndrome (ORPHA:1606, very frequent)
- CC2D2A: Joubert syndrome 9 (OMIM:612285, 13/17)
- CCDC22: 3C syndrome (ORPHA:7, frequent)
- CCDC39: Primary ciliary dyskinesia (ORPHA:244, very rare)
- CCDC40: Primary ciliary dyskinesia (ORPHA:244, very rare)
- CCDC88A: PEHO-like syndrome (OMIM:617507, 3/3)
- CCDC88C: hydrocephalus, nonsyndromic, autosomal recessive 1 (OMIM:236600, 2/2)
- CCND2: megalencephaly-polymicrogyria-polydactyly-hydrocephalus syndrome 3 (OMIM:615938, 10/12)
- CCNO: Primary ciliary dyskinesia (ORPHA:244, very rare)
- CDC42: Takenouchi-Kosaki syndrome (OMIM:616737, 2/2); Takenouchi-Kosaki syndrome (ORPHA:487796, frequent)
- CDK10: Al Kaissi syndrome (OMIM:617694, 1/8)
- CDK5RAP2: Autosomal recessive primary microcephaly (ORPHA:2512, frequent)
- CDK6: Autosomal recessive primary microcephaly (ORPHA:2512, frequent)
- CELF2: developmental and epileptic encephalopathy 97 (OMIM:619561, 1/5)
- CENPE: Autosomal recessive primary microcephaly (ORPHA:2512, frequent)
- CEP120: Joubert syndrome 31 (OMIM:617761, 1/4)
- CEP135: Autosomal recessive primary microcephaly (ORPHA:2512, frequent)
- CEP152: Autosomal recessive primary microcephaly (ORPHA:2512, frequent)
- CEP57: Mosaic variegated aneuploidy syndrome (ORPHA:1052, very frequent)
- CFAP221: Primary ciliary dyskinesia (ORPHA:244, very rare)
- CFAP298: Primary ciliary dyskinesia (ORPHA:244, very rare)
- CFAP300: Primary ciliary dyskinesia (ORPHA:244, very rare)
- CFAP74: Primary ciliary dyskinesia (ORPHA:244, very rare)
- CHASERR: neurodevelopmental disorder with dysmorphic facies, absent speech and ambulation, and brain abnormalities (OMIM:621012, 1/1)
- CHD3: Snijders Blok-Campeau syndrome (OMIM:618205)
- CHD4: Sifrim-Hitz-Weiss syndrome (OMIM:617159, 5/5)
- CHD8: intellectual developmental disorder with autism and macrocephaly (OMIM:615032, 4/16)
- CHST14: Musculocontractural Ehlers-Danlos syndrome (ORPHA:2953, occasional); Ehlers-Danlos syndrome, musculocontractural type 1 (OMIM:601776)
- CILK1: Cranioectodermal dysplasia 6 (OMIM:621337, 3/3); endocrine-cerebro-osteodysplasia syndrome (OMIM:612651, 2/6)
- CIT: microcephaly 17, primary, autosomal recessive (OMIM:617090); Autosomal recessive primary microcephaly (ORPHA:2512, frequent)
- CLCN4: CLCN4-related X-linked intellectual disability syndrome (ORPHA:485350, occasional)
- CLP1 (cleavage factor polyribonucleotide kinase subunit 1): pontocerebellar hypoplasia type 10 (OMIM:615803, 2/2)
- CLXN: Primary ciliary dyskinesia (ORPHA:244, very rare)
- COG4: microcephalic osteodysplastic dysplasia, Saul-Wilson type (OMIM:618150, 5/10)
- COG6 (component of oligomeric golgi complex 6): COG6-congenital disorder of glycosylation (OMIM:614576, 1/10)
- COG8: COG8-CDG (ORPHA:95428, occasional); COG8-congenital disorder of glycosylation (OMIM:611182, 1/2)
- COL18A1: Knobloch syndrome 1 (OMIM:267750, 1/2)
- COL3A1: polymicrogyria with or without vascular-type Ehlers-Danlos syndrome (OMIM:618343, 1/1)
- COL4A1 (collagen type IV alpha 1 chain): Walker-Warburg syndrome (ORPHA:899, very frequent)
- COL4A2: brain small vessel disease 2A, autosomal dominant (OMIM:614483)
- COPB2: microcephaly 19, primary, autosomal recessive (OMIM:617800, 2/2); Autosomal recessive primary microcephaly (ORPHA:2512, frequent)
- COX16: mitochondrial complex IV deficiency, nuclear type 22 (OMIM:619355, 1/2)
- COX6B1 (cytochrome c oxidase subunit 6B1): mitochondrial complex IV deficiency, nuclear type 7 (OMIM:619051, 1/1)
- COX8A: mitochondrial complex IV deficiency, nuclear type 15 (OMIM:619059, 1/1)
- CPAP: Autosomal recessive primary microcephaly (ORPHA:2512, frequent)
- CPLX1: Wolf-Hirschhorn syndrome (OMIM:194190)
- CPT2: Carnitine palmitoyl transferase II deficiency, neonatal form (ORPHA:228308, occasional); carnitine palmitoyl transferase II deficiency, neonatal form (OMIM:608836, 1/1)
- CRB2: ventriculomegaly-cystic kidney disease (OMIM:219730, 4/6)
- CRPPA: Walker-Warburg syndrome (ORPHA:899, very frequent); Congenital muscular dystrophy without intellectual disability (ORPHA:370980, very rare); muscular dystrophy-dystroglycanopathy (congenital with brain and eye anomalies), type A, 7 (OMIM:614643)
- CSF1R: brain abnormalities, neurodegeneration, and dysosteosclerosis (OMIM:618476, 4/4)
- CSGALNACT1: skeletal dysplasia, mild, with joint laxity and advanced bone age (OMIM:618870, 2/2)
- CSPP1: Joubert syndrome with Jeune asphyxiating thoracic dystrophy (ORPHA:397715, frequent)
- CTBP1: Wolf-Hirschhorn syndrome (OMIM:194190)
- CTCF: CTCF-related neurodevelopmental disorder (OMIM:615502, 6/29); CTCF-related neurodevelopmental disorder (ORPHA:363611, frequent)
- CTDP1: Congenital cataracts-facial dysmorphism-neuropathy syndrome (ORPHA:48431, occasional)
- CTNNB1: Intellectual disability-eye abnormalities-microcephaly-peripheral spasticity syndrome (ORPHA:404473, occasional)
- CTSF: neuronal ceroid lipofuscinosis 13 (OMIM:615362, 1/4)
- CUL4B: intellectual developmental disorder, X-linked, syndromic, Cabezas type (OMIM:300354)
- CYFIP2: developmental and epileptic encephalopathy, 65 (OMIM:618008)
- D2HGDH: D-2-hydroxyglutaric aciduria (ORPHA:79315, occasional)
- DAG1 (dystroglycan 1): Muscle-eye-brain disease with bilateral multicystic leucodystrophy (ORPHA:370997, frequent); Walker-Warburg syndrome (ORPHA:899, very frequent); muscular dystrophy-dystroglycanopathy (congenital with brain and eye anomalies), type A9 (OMIM:616538, 2/2)
- DARS2: Charcot-Marie-tooth disease axonal type 2LL (OMIM:621485, 1/3)
- DAW1: Primary ciliary dyskinesia (ORPHA:244, very rare)
- DBR1: Trichothiodystrophy (ORPHA:33364, occasional)
- DCHS1: Cerebrofacioarticular syndrome (ORPHA:314679, occasional)
- DDX3X: X-linked intellectual disability-hypotonia-movement disorder syndrome (ORPHA:457260, occasional); intellectual disability, X-linked 102 (OMIM:300958, 13/37); Toriello-Carey syndrome (ORPHA:3338, occasional)
- DENND5A: developmental and epileptic encephalopathy, 49 (OMIM:617281, 2/3)
- DHCR24: desmosterolosis (OMIM:602398, 9/10); Desmosterolosis (ORPHA:35107, frequent)
- DHCR7: Smith-Lemli-Opitz syndrome (ORPHA:818, frequent)
- DHRS3: craniosynostosis-scoliosis syndrome (OMIM:621499, 1/2)
- DHX30: neurodevelopmental disorder with severe motor impairment and absent language (OMIM:617804, 6/12)
- DHX9: intellectual developmental disorder, autosomal dominant 75 (OMIM:620988, 1/3)
- DIAPH1: Moyamoya disease (ORPHA:2573, frequent)
- DKC1: Hoyeraal-Hreidarsson syndrome (ORPHA:3322, frequent)
- DLL1: neurodevelopmental disorder with nonspecific brain abnormalities and with or without seizures (OMIM:618709, 8/15)
- DMPK: Congenital-onset Steinert myotonic dystrophy (ORPHA:589821, frequent)
- DNA2: Rothmund-Thomson syndrome type 4 (OMIM:620819, 2/7)
- DNAAF1: Primary ciliary dyskinesia (ORPHA:244, very rare)
- DNAAF11: Primary ciliary dyskinesia (ORPHA:244, very rare)
- DNAAF19: Primary ciliary dyskinesia (ORPHA:244, very rare)
- DNAAF2: Primary ciliary dyskinesia (ORPHA:244, very rare)
- DNAAF3: Primary ciliary dyskinesia (ORPHA:244, very rare)
- DNAAF4: Primary ciliary dyskinesia (ORPHA:244, very rare)
- DNAAF5: Primary ciliary dyskinesia (ORPHA:244, very rare)
- DNAAF6: Primary ciliary dyskinesia (ORPHA:244, very rare)
- DNAH1: Primary ciliary dyskinesia (ORPHA:244, very rare)
- DNAH11: Primary ciliary dyskinesia (ORPHA:244, very rare)
- DNAH5: Primary ciliary dyskinesia (ORPHA:244, very rare)
- DNAH7: Primary ciliary dyskinesia (ORPHA:244, very rare)
- DNAH9: Primary ciliary dyskinesia (ORPHA:244, very rare)
- DNAI1 (dynein axonemal intermediate chain 1): Primary ciliary dyskinesia (ORPHA:244, very rare)
- DNAI2: Primary ciliary dyskinesia (ORPHA:244, very rare)
- DNAJB13: Primary ciliary dyskinesia (ORPHA:244, very rare)
- DNAL1: Primary ciliary dyskinesia (ORPHA:244, very rare)
- DNM1: developmental and epileptic encephalopathy, 31B (OMIM:620352, 1/2)
- DNMT3A: Tatton-Brown-Rahman syndrome (ORPHA:404443, occasional); Tatton-Brown-Rahman overgrowth syndrome (OMIM:615879, 1/13)
- DOHH: neurodevelopmental disorder with microcephaly, cerebral atrophy, and visual impairment (OMIM:620066, 1/5)
- DPM1: DPM1-CDG (ORPHA:79322, occasional)
- DPYSL5: 3C syndrome (ORPHA:7, frequent)
- DRC1: Primary ciliary dyskinesia (ORPHA:244, very rare)
- DRC2: Primary ciliary dyskinesia (ORPHA:244, very rare)
- DRC4: Primary ciliary dyskinesia (ORPHA:244, very rare)
- DSE: Musculocontractural Ehlers-Danlos syndrome (ORPHA:2953, occasional)
- DST: congenital myopathy 29 (OMIM:621510, 1/8)
- DYNC2H1: Short rib-polydactyly syndrome, Verma-Naumoff type (ORPHA:93271, occasional)
- DYNC2I1: Short rib-polydactyly syndrome, Verma-Naumoff type (ORPHA:93271, occasional)
- DYNC2I2: Short rib-polydactyly syndrome, Verma-Naumoff type (ORPHA:93271, occasional)
- DYRK1A: Intellectual disability syndrome due to a DYRK1A point mutation (ORPHA:464311, frequent); DYRK1A-related intellectual disability syndrome due to 21q22.13q22.2 microdeletion (ORPHA:268261, frequent); DYRK1A-related intellectual disability syndrome (OMIM:614104, 1/2)
- EBP: X-linked chondrodysplasia punctata 2 (OMIM:302960, 1/8)
- EHMT1: Kleefstra syndrome due to 9q34 microdeletion (ORPHA:96147, occasional); Kleefstra syndrome due to a point mutation (ORPHA:261652, occasional)
- EIF2B4: leukoencephalopathy with vanishing white matter 4 (OMIM:620314, 2/2)
- EIF2S3: MEHMO syndrome (OMIM:300148)
- EIF4A2: neurodevelopmental disorder with hypotonia and speech delay, with or without seizures (OMIM:620455, 2/2)
- EMG1: Bowen-Conradi syndrome (ORPHA:1270, occasional)
- EML1: band heterotopia of brain (OMIM:600348, 1/3)
- EOMES: Microcephaly-polymicrogyria-corpus callosum agenesis syndrome (ORPHA:171703, frequent)
- ERCC2: Trichothiodystrophy (ORPHA:33364, occasional)
- ERCC3: Trichothiodystrophy (ORPHA:33364, occasional); xeroderma pigmentosum group B (OMIM:610651)
- ERCC4: XFE progeroid syndrome (OMIM:610965, 1/1); Fanconi anemia (ORPHA:84, occasional)
- ERCC5: cerebrooculofacioskeletal syndrome 3 (OMIM:616570, 2/5)
- ERCC6: De Sanctis-Cacchione syndrome (OMIM:278800, 1/2); cerebrooculofacioskeletal syndrome 1 (OMIM:214150, 1/3)
- ERCC8: Cockayne syndrome type 1 (OMIM:216400, 8/10)
- EXT1: Trichorhinophalangeal syndrome type 2 (ORPHA:502, occasional)
- EXTL3: Skeletal dysplasia-T-cell immunodeficiency-developmental delay syndrome (ORPHA:508533, occasional)
- EZH2: Weaver syndrome (OMIM:277590, 1/2)
- FAAP100: Fanconi anemia complementation group X (OMIM:621258, 3/3); Fanconi anemia (ORPHA:84, occasional)
- FANCA: Fanconi anemia (ORPHA:84, occasional)
- FANCB: Fanconi anemia complementation group B (OMIM:300514, 6/6); Fanconi anemia (ORPHA:84, occasional)
- FANCC: Fanconi anemia (ORPHA:84, occasional)
- FANCD2: Fanconi anemia (ORPHA:84, occasional)
- FANCE: Fanconi anemia (ORPHA:84, occasional)
- FANCF: Fanconi anemia (ORPHA:84, occasional)
- FANCG (FA complementation group G): Fanconi anemia (ORPHA:84, occasional)
- FANCI (FA complementation group I): Fanconi anemia (ORPHA:84, occasional)
- FANCL: Fanconi anemia (ORPHA:84, occasional)
- FANCM: Fanconi anemia (ORPHA:84, occasional)
- FARS2: combined oxidative phosphorylation defect type 14 (OMIM:614946)
- FAT4: Cerebrofacioarticular syndrome (ORPHA:314679, occasional)
- FBN1: Shprintzen-Goldberg syndrome (ORPHA:2462, occasional)
- FBP1: Fructose-1,6-bisphosphatase deficiency (ORPHA:348, occasional)
- FBXL4: mitochondrial DNA depletion syndrome 13 (OMIM:615471, 18/59)
- FBXO22: Tayoun-Maawali syndrome (OMIM:621184, 4/16)
- FBXO28: developmental and epileptic encephalopathy 100 (OMIM:619777, 1/1)
- FGFR1: Encephalocraniocutaneous lipomatosis (ORPHA:2396, frequent)
- FGFR2: Familial scaphocephaly syndrome, McGillivray type (ORPHA:168624, occasional); Beare-Stevenson cutis gyrata syndrome (OMIM:123790, 1/1); Apert syndrome (OMIM:101200); 1 more
- FGFR3: Thanatophoric dysplasia type 1 (ORPHA:1860, frequent); Thanatophoric dysplasia type 2 (ORPHA:93274, frequent); thanatophoric dysplasia type 2 (OMIM:187601, 1/5)
- FGFRL1: Wolf-Hirschhorn syndrome (OMIM:194190)
- FH: fumaric aciduria (OMIM:606812, 2/2); Fumaric aciduria (ORPHA:24, frequent)
- FIG4: bilateral parasagittal parieto-occipital polymicrogyria (OMIM:612691, 3/3)
- FKRP: muscular dystrophy-dystroglycanopathy type B5 (OMIM:606612, occasional); muscular dystrophy-dystroglycanopathy (congenital with brain and eye anomalies), type A1 (OMIM:236670); Walker-Warburg syndrome (ORPHA:899, very frequent); 4 more
- FKTN: Congenital muscular dystrophy, Fukuyama type (ORPHA:272, frequent); muscular dystrophy-dystroglycanopathy (congenital with brain and eye anomalies), type A1 (OMIM:236670); Walker-Warburg syndrome (ORPHA:899, very frequent); 1 more
- FLI1: Jacobsen syndrome (ORPHA:2308, frequent)
- FLVCR2: proliferative vasculopathy and hydranencephaly-hydrocephaly syndrome (OMIM:225790, 6/6)
- FOXF1: alveolar capillary dysplasia with misalignment of pulmonary veins (OMIM:265380, 1/14)
- FOXJ1: Primary ciliary dyskinesia (ORPHA:244, very rare)
- FOXP3 (forkhead box P3): immune dysregulation-polyendocrinopathy-enteropathy-X-linked syndrome (OMIM:304790, 3/88)
- FOXRED1: mitochondrial complex I deficiency, nuclear type 19 (OMIM:618241)
- GABBR2: neurodevelopmental disorder with poor language and loss of hand skills (OMIM:617903); developmental and epileptic encephalopathy, 59 (OMIM:617904)
- GABRD (gamma-aminobutyric acid type A receptor subunit delta): 1p36 deletion syndrome (ORPHA:1606, very frequent)
- GAS2L2: Primary ciliary dyskinesia (ORPHA:244, very rare)
- GBA1: Gaucher disease-ophthalmoplegia-cardiovascular calcification syndrome (ORPHA:2072, occasional); Gaucher disease perinatal lethal (OMIM:608013)
- GCDH: Glutaryl-CoA dehydrogenase deficiency (ORPHA:25, occasional)
- GET4: congenital disorder of glycosylation, type IIy (OMIM:620200, 1/1)
- GFM1: Hepatoencephalopathy due to combined oxidative phosphorylation defect type 1 (ORPHA:137681, occasional)
- GFM2: combined oxidative phosphorylation deficiency 39 (OMIM:618397)
- GLB1 (galactosidase beta 1): GM1 gangliosidosis type 2 (OMIM:230600); GM1 gangliosidosis type 3 (OMIM:230650, 2/3)
- GLI3: Greig cephalopolysyndactyly syndrome (OMIM:175700, 7/15)
- GMPPB: Congenital muscular dystrophy with intellectual disability (ORPHA:370968, occasional); Congenital muscular dystrophy with cerebellar involvement (ORPHA:370959, occasional)
- GNAO1 (G protein subunit alpha o1): neurodevelopmental disorder with involuntary movements (OMIM:617493)
- GNB2: neurodevelopmental disorder with hypotonia and dysmorphic facies (OMIM:619503, 1/12)
- GOSR2: muscular dystrophy, congenital, with or without seizures (OMIM:620166, 1/2)
- GPSM2: Chudley-McCullough syndrome (OMIM:604213, 12/12); Chudley-McCullough syndrome (ORPHA:314597, frequent)
- GRIA3: syndromic X-linked intellectual disability 94 (OMIM:300699, 1/1)
- GRIK2: neurodevelopmental disorder with impaired language and ataxia and with or without seizures (OMIM:619580, 1/11)
- GRIN1: neurodevelopmental disorder with or without hyperkinetic movements and seizures, autosomal dominant (OMIM:614254, 3/4)
- GTF2E2: Trichothiodystrophy (ORPHA:33364, occasional)
- GTF2H5: Trichothiodystrophy (ORPHA:33364, occasional)
- GTPBP2: Jaberi-Elahi syndrome (OMIM:617988, 2/2)
- H1-4: Rahman syndrome (OMIM:617537, 1/5)
- H3-3A: Bryant-Li-Bhoj neurodevelopmental syndrome 1 (OMIM:619720, 3/32)
- HDAC4: neurodevelopmental disorder with central hypotonia and dysmorphic facies (OMIM:619797, 2/6)
- HDAC8: Cornelia de Lange syndrome 5 (OMIM:300882, 3/5); Cornelia de Lange syndrome (ORPHA:199, occasional)
- HECW2: neurodevelopmental disorder with hypotonia, seizures, and absent language (OMIM:617268, 1/1)
- HEPACAM: megalencephalic leukoencephalopathy with subcortical cysts 2A (OMIM:613925)
- HERC1: macrocephaly, dysmorphic facies, and psychomotor retardation (OMIM:617011, 1/2); Megalencephaly-severe kyphoscoliosis-overgrowth syndrome (ORPHA:457359, occasional)
- HERC2: Prader-Willi syndrome (OMIM:176270, frequent)
- HIBCH (3-hydroxyisobutyryl-CoA hydrolase): Neurodegeneration due to 3-hydroxyisobutyryl-CoA hydrolase deficiency (ORPHA:88639, frequent)
- HK1: neurodevelopmental disorder with visual defects and brain anomalies (OMIM:618547, 1/7)
- HNRNPK: Au-Kline syndrome (OMIM:616580, 1/2)
- HNRNPU: developmental and epileptic encephalopathy, 54 (OMIM:617391); 1q44 microdeletion syndrome (ORPHA:238769, frequent)
- HRAS: Linear nevus sebaceus syndrome (ORPHA:2612, very frequent); Costello syndrome (OMIM:218040)
- HSD17B4: d-bifunctional protein deficiency (OMIM:261515, 16/53)
- HSPG2: 1p36 deletion syndrome (ORPHA:1606, very frequent)
- HTRA2: 3-methylglutaconic aciduria type 8 (OMIM:617248)
- HTT: Juvenile Huntington disease (ORPHA:248111, occasional)
- HUWE1 (HECT, UBA and WWE domain containing E3 ubiquitin protein ligase 1): intellectual developmental disorder, X-linked, syndromic, Turner type (OMIM:309590, 4/21)
- HYDIN: Primary ciliary dyskinesia (ORPHA:244, very rare)
- IBA57 (iron-sulfur cluster assembly factor IBA57): multiple mitochondrial dysfunctions syndrome 3 (OMIM:615330, 2/2)
- IDH1: Metaphyseal chondromatosis with D-2-hydroxyglutaric aciduria (ORPHA:99646, occasional)
- IDH2: D-2-hydroxyglutaric aciduria (ORPHA:79315, occasional)
- IFIH1: Aicardi-Goutières syndrome (ORPHA:51, frequent)
- IFT140: short-rib thoracic dysplasia 9 with or without polydactyly (OMIM:266920, 1/1)
- IFT172: short-rib thoracic dysplasia 10 with or without polydactyly (OMIM:615630, occasional)
- IFT43: short-rib thoracic dysplasia 18 with polydactyly (OMIM:617866, 1/2)
- IFT80 (intraflagellar transport 80): Short rib-polydactyly syndrome, Verma-Naumoff type (ORPHA:93271, occasional)
- INPP4A: neurodevelopmental disorder with growth impairment, quadriparesis, and poor or absent speech (OMIM:621354, 4/9)
- INTS11: neurodevelopmental disorder with motor and language delay, ocular defects, and brain abnormalities (OMIM:620428, 1/1)
- INTU: orofaciodigital syndrome 17 (OMIM:617926, 1/1)
- ISCA1 (iron-sulfur cluster assembly 1): Multiple mitochondrial dysfunctions syndrome type 5 (ORPHA:569274, very frequent); multiple mitochondrial dysfunctions syndrome 5 (OMIM:617613, 2/2)
- ITGAV: immune dysregulation, neurodevelopmental defects, and colitis (OMIM:621375, 1/2)
- ITPR1: aniridia-cerebellar ataxia-intellectual disability syndrome (OMIM:206700, 1/4)
- JAM3 (junctional adhesion molecule 3): porencephaly-microcephaly-bilateral congenital cataract syndrome (OMIM:613730)
- KANK1 (KN motif and ankyrin repeat domains 1): cerebral palsy, spastic quadriplegic, 2 (OMIM:612900)
- KANSL1: Koolen-de Vries syndrome (OMIM:610443, 6/16)
- KAT8: Li-Ghorbani-Weisz-Hubshman syndrome (OMIM:618974, 4/9)
- KATNB1: lissencephaly 6 with microcephaly (OMIM:616212, 4/4)
- KCNAB2: 1p36 deletion syndrome (ORPHA:1606, very frequent)
- KCNK4: facial dysmorphism, hypertrichosis, epilepsy, intellectual/developmental delay, and gingival overgrowth syndrome (OMIM:618381, 1/3)
- KDM2B: neurodevelopmental disorder with congenital cardiac defects and variable renal and ocular abnormalities (OMIM:621474, 1/4)
- KDM6A: Kabuki syndrome (ORPHA:2322, frequent)
- KIAA0586: Joubert syndrome with Jeune asphyxiating thoracic dystrophy (ORPHA:397715, frequent); short-rib thoracic dysplasia 14 with polydactyly (OMIM:616546, 1/8)
- KIAA0753: orofaciodigital syndrome XV (OMIM:617127, 1/1); short-rib thoracic dysplasia 21 without polydactyly (OMIM:619479, 1/4)
- KIDINS220: ventriculomegaly and arthrogryposis (OMIM:619501, 4/4); Spastic paraplegia-intellectual disability-nystagmus-obesity syndrome (ORPHA:521390, frequent)
- KIF14: Autosomal recessive primary microcephaly (ORPHA:2512, frequent)
- KIF26A: cortical dysplasia, complex, with other brain malformations 11 (OMIM:620156, 2/4)
- KIF7: hydrolethalus syndrome 2 (OMIM:614120)
- KIFBP: Goldberg-Shprintzen megacolon syndrome (ORPHA:66629, occasional)
- KMT2C: Kleefstra syndrome due to a point mutation (ORPHA:261652, occasional)
- KMT2D: Kabuki syndrome (ORPHA:2322, frequent)
- KMT5B (lysine methyltransferase 5B): intellectual developmental disorder, autosomal dominant 51 (OMIM:617788, 1/7)
- KNL1: Autosomal recessive primary microcephaly (ORPHA:2512, frequent)
- KNSTRN: Roifman-Chitayat Syndrome (OMIM:613328); Combined immunodeficiency with facio-oculo-skeletal anomalies (ORPHA:221139, frequent)
- KPNA3 (karyopherin subunit alpha 3): spastic paraplegia 88, autosomal dominant (OMIM:620106, 1/2)
- KPTN: macrocephaly-developmental delay syndrome (OMIM:615637, 1/9)
- KRAS: Linear nevus sebaceus syndrome (ORPHA:2612, very frequent); Encephalocraniocutaneous lipomatosis (ORPHA:2396, frequent)
- KRT14: Autosomal dominant generalized epidermolysis bullosa simplex, severe form (ORPHA:79396, occasional)
- KRT5: Autosomal dominant generalized epidermolysis bullosa simplex, severe form (ORPHA:79396, occasional)
- L1CAM: X-linked complicated corpus callosum dysgenesis (OMIM:304100, 2/2); MASA syndrome (ORPHA:2466, occasional); MASA syndrome (OMIM:303350)
- LARGE1: muscular dystrophy-dystroglycanopathy (congenital with brain and eye anomalies), type A1 (OMIM:236670); Walker-Warburg syndrome (ORPHA:899, very frequent); Congenital muscular dystrophy with intellectual disability (ORPHA:370968, occasional); 1 more
- LETM1: Wolf-Hirschhorn syndrome (OMIM:194190)
- LGI1 (leucine rich glioma inactivated 1): developmental and epileptic encephalopathy 121 (OMIM:621475, 1/6)
- LIPT1: lipoyl transferase 1 deficiency (OMIM:616299, 1/1)
- LIPT2 (lipoyl(octanoyl) transferase 2): encephalopathy, neonatal severe, with lactic acidosis and brain abnormalities (OMIM:617668, 3/3)
- LMNB1 (lamin B1): microcephaly 26, primary, autosomal dominant (OMIM:619179, 1/3)
- LMNB2: microcephaly 27, primary, autosomal dominant (OMIM:619180, 1/5); progressive myoclonic epilepsy type 9 (OMIM:616540, 1/2)
- LONP1: CODAS syndrome (OMIM:600373); Pyruvate dehydrogenase E1-alpha deficiency (ORPHA:79243, frequent)
- LRRC32: cleft palate, proliferative retinopathy, and developmental delay (OMIM:619074, 3/3)
- LRRC56: Primary ciliary dyskinesia (ORPHA:244, very rare)
- LSM11: Aicardi-Goutières syndrome (ORPHA:51, frequent)
- LUZP1: 1p36 deletion syndrome (ORPHA:1606, very frequent)
- MAD2L2: Fanconi anemia (ORPHA:84, occasional)
- MAF: Aymé-Gripp syndrome (ORPHA:1272, frequent)
- MAG: hereditary spastic paraplegia 75 (OMIM:616680, occasional)
- MAGEL2: Prader-Willi syndrome (OMIM:176270, frequent); Schaaf-Yang syndrome (ORPHA:398069, frequent); Prader-Willi syndrome due to maternal uniparental disomy of chromosome 15 (ORPHA:98754, very frequent); 2 more
- MAN2C1: congenital disorder of deglycosylation 2 (OMIM:619775, 3/5)
- MAPRE2: skin creases, congenital symmetric circumferential, 2 (OMIM:616734, 2/2)
- MARS2: combined oxidative phosphorylation defect type 25 (OMIM:616430, 1/2)
- MAST1: mega-corpus-callosum syndrome with cerebellar hypoplasia and cortical malformations (OMIM:618273, 6/6)
- MAU2 (MAU2 sister chromatid cohesion factor): Cornelia de Lange syndrome 7 (OMIM:621570, 2/12); Cornelia de Lange syndrome (ORPHA:199, occasional)
- MAX: polydactyly-macrocephaly syndrome (OMIM:620712, 1/3)
- MBTPS2: IFAP syndrome 1, with or without BRESHECK syndrome (OMIM:308205)
- MCIDAS: Primary ciliary dyskinesia (ORPHA:244, very rare)
- MCM7 (minichromosome maintenance complex component 7): Autosomal recessive primary microcephaly (ORPHA:2512, frequent)
- MCPH1: Autosomal recessive primary microcephaly (ORPHA:2512, frequent)
- MED12: FG syndrome type 1 (ORPHA:93932, frequent)
- MED16 (mediator complex subunit 16): Guillouet-Gordon syndrome (OMIM:621220, 3/20)
- MED25: congenital cataract-microcephaly-nevus flammeus simplex-severe intellectual disability syndrome (OMIM:616449, 2/5)
- MEF2C: 5q14.3 microdeletion syndrome (ORPHA:228384, frequent); neurodevelopmental disorder with hypotonia, stereotypic hand movements, and impaired language (OMIM:613443, 3/6)
- METTL5: Autosomal recessive primary microcephaly (ORPHA:2512, frequent)
- MFSD2A (MFSD2 lysolipid transporter A, lysophospholipid): microcephaly 15, primary, autosomal recessive (OMIM:616486, 3/3); Autosomal recessive primary microcephaly (ORPHA:2512, frequent)
- MID1: Opitz GBBB syndrome (ORPHA:2745, frequent)
- MINPP1: pontocerebellar hypoplasia, type 16 (OMIM:619527, 8/8)
- MKRN3: Prader-Willi syndrome (OMIM:176270, frequent)
- MKRN3-AS1: Prader-Willi syndrome (OMIM:176270, frequent)
- MKS1 (MKS transition zone complex subunit 1): Meckel syndrome, type 1 (OMIM:249000, 1/1)
- MMP23B: 1p36 deletion syndrome (ORPHA:1606, very frequent)
- MOCS1: sulfite oxidase deficiency due to molybdenum cofactor deficiency type A (OMIM:252150)
- MOCS2: sulfite oxidase deficiency due to molybdenum cofactor deficiency type B1 (OMIM:252160)
- MPDU1: MPDU1-CDG (ORPHA:79323, occasional); MPDU1-congenital disorder of glycosylation (OMIM:609180, 1/3)
- MPDZ: hydrocephalus, nonsyndromic, autosomal recessive 2 (OMIM:615219, 4/4)
- MPLKIP (M-phase specific PLK1 interacting protein): Trichothiodystrophy (ORPHA:33364, occasional)
- MSL3: Basilicata-Akhtar syndrome (OMIM:301032)
- MT-ATP6 (mitochondrially encoded ATP synthase 6): NARP syndrome (ORPHA:644, frequent)
- MTHFR: Homocystinuria due to methylene tetrahydrofolate reductase deficiency (ORPHA:395, very rare)
- MTOR: Macrocephaly-intellectual disability-neurodevelopmental disorder-small thorax syndrome (ORPHA:457485, frequent); Hemimegalencephaly (ORPHA:99802, frequent); macrocephaly-intellectual disability-neurodevelopmental disorder-small thorax syndrome (OMIM:616638, 3/3)
